# HP_ERYTHEMATOUS_PLAQUE

Organism: Homo sapiens
Source: MSigDB 2026.2.Hs, Human Phenotype Ontology

Erythematous plaque. A plaque (a solid, raised, plateau-like (flat-topped) lesion greater than 1 cm in diameter) with a red or reddish color often associated with inflammation or irritation. []

Members (19):
KRT10, IL36RN, GNA14, COL7A1, RASA1, AP1S3, SPINK5, EBP, C1R, CARD14, TRPM4, SDHD, C1S, PTPN6, HAVCR2, LDHA, COL2A1, MPDU1, MEFV

Exact source: HP:0025474
